# diffusion

Organism: Homo sapiens
Source: Harmonizome dataset GeneRIF Biological Term Annotations
Set type: biological term
Association: gene-biological term associations from literature-supported statements describing functions of genes
Measurement: association by literature curation

Genes (73):
- HSP90AA1 (heat shock protein 90 alpha family class A member 1)
- TOR1A (torsin family 1 member A)
- NPY1R (neuropeptide Y receptor Y1)
- CHST11 (carbohydrate sulfotransferase 11)
- MTOR (mechanistic target of rapamycin kinase)
- VAPA (VAMP associated protein A)
- ARRB1 (arrestin beta 1)
- MKI67 (marker of proliferation Ki-67)
- GRB2 (growth factor receptor bound protein 2)
- CP (ceruloplasmin)
- MMP2 (matrix metallopeptidase 2)
- OGG1 (8-oxoguanine DNA glycosylase)
- SLCO1B3 (solute carrier organic anion transporter family member 1B3)
- S1PR1 (sphingosine-1-phosphate receptor 1)
- MMP9 (matrix metallopeptidase 9)
- CALB2 (calbindin 2)
- KCNB1 (potassium voltage-gated channel subfamily B member 1)
- GJB2 (gap junction protein beta 2)
- KCNH2 (potassium voltage-gated channel subfamily H member 2)
- NR3C1 (nuclear receptor subfamily 3 group C member 1)
- SCARB1 (scavenger receptor class B member 1)
- SOD1 (superoxide dismutase 1)
- ENO2 (enolase 2)
- CD151 (CD151 molecule (Raph blood group))
- AKAP5 (A-kinase anchoring protein 5)
- SLCO1B1 (solute carrier organic anion transporter family member 1B1)
- ITGA6 (integrin subunit alpha 6)
- BMPR2 (bone morphogenetic protein receptor type 2)
- GABRB3 (gamma-aminobutyric acid type A receptor subunit beta3)
- CD24 (CD24 molecule)
- SFTPB (surfactant protein B)
- ITGB2 (integrin subunit beta 2)
- BAX (BCL2 associated X, apoptosis regulator)
- XRN2 (5'-3' exoribonuclease 2)
- ACKR2 (atypical chemokine receptor 2)
- TRPC6 (transient receptor potential cation channel subfamily C member 6)
- GRIK5 (glutamate ionotropic receptor kainate type subunit 5)
- PDE4D (phosphodiesterase 4D)
- LHCGR (luteinizing hormone/choriogonadotropin receptor)
- CDH1 (cadherin 1)
- MGMT (O-6-methylguanine-DNA methyltransferase)
- ARL13B (ARF like GTPase 13B)
- NPY2R (neuropeptide Y receptor Y2)
- FLG (filaggrin)
- SOS1 (SOS Ras/Rac guanine nucleotide exchange factor 1)
- GABRG2 (gamma-aminobutyric acid type A receptor subunit gamma2)
- PLK1 (polo like kinase 1)
- SCNN1A (sodium channel epithelial 1 subunit alpha)
- LGALS1 (galectin 1)
- CD81 (CD81 molecule)
- EIF5A (eukaryotic translation initiation factor 5A)
- CD36 (CD36 molecule (CD36 blood group))
- GABARAP (GABA type A receptor-associated protein)
- EGFR (epidermal growth factor receptor)
- CA9 (carbonic anhydrase 9)
- MEF2A (myocyte enhancer factor 2A)
- AQP3 (aquaporin 3 (Gill blood group))
- ADRB2 (adrenoceptor beta 2)
- AQP1 (aquaporin 1 (Colton blood group))
- PANX1 (pannexin 1)
- TOP1 (DNA topoisomerase I)
- TARBP2 (TARBP2 subunit of RISC loading complex)
- ZNF346 (zinc finger protein 346)
- THAP1 (THAP domain containing 1)
- VAPB (VAMP associated protein B and C)
- WNT3A (Wnt family member 3A)
- PDGFB (platelet derived growth factor subunit B)
- RAD51 (RAD51 recombinase)
- ITGAL (integrin subunit alpha L)
- NOS3 (nitric oxide synthase 3)
- ADORA2A (adenosine A2a receptor)
- MMP1 (matrix metallopeptidase 1)
- BMP2 (bone morphogenetic protein 2)
